Organism: Homo sapiens
Source: Probes & Drugs

Targets (7):
- BCHC: biochemical pActivity 6.34
- CDC25A (cell division cycle 25A): biochemical pActivity 5.62
- DUSP1 (dual specificity phosphatase 1): biochemical pActivity 6.34
- DUSP3 (dual specificity phosphatase 3): biochemical pActivity 7.75
- PTPN1 (protein tyrosine phosphatase non-receptor type 1): biochemical pActivity 6.34
- PTPN7 (protein tyrosine phosphatase non-receptor type 7): biochemical pActivity 6.21
- PTPRC (protein tyrosine phosphatase receptor type C): biochemical pActivity 6.34

Compound: ML113
